# negative regulation of nervous system development

Organism: Xenopus laevis
Source: Gene Ontology annotations
Aspect: biological process
Evidence codes: IMP mutant phenotype

Any process that stops, prevents, or reduces the frequency, rate or extent of nervous system development, the origin and formation of nervous tissue.

Genes annotated directly (1):
- elapor2.L (endosome-lysosome associated apoptosis and autophagy regulator family member 2 L homeolog): acts upstream of or within, IMP PMID:21177533

Further genes annotated to more specific terms (15):
hes2.L mturn.S zic2.S rnf10.S foxd3.L pak3.L ventx1.L foxd3.S prtg.L prtg.S fgf13.L foxg1.L tmem98.L cbfa2t2.L zic2.L

Identifier: GO:0051961
Synonyms: down regulation of nervous system development; down-regulation of nervous system development; downregulation of nervous system development
Parent terms: is a negative regulation of developmental process; is a negative regulation of multicellular organismal process; is a regulation of nervous system development
Regulates: negatively regulates nervous system development
Child terms with annotated genes: negative regulation of neurogenesis (15)
